# GO0006370 7 methylguanosine mrna capping

Organism: Homo sapiens
Source: miEAA, miRWalk GO mature

microRNAs (66):
- hsa-miR-1260b
- hsa-miR-19b-3p
- hsa-miR-186-5p
- hsa-miR-17-3p
- hsa-miR-192-5p
- hsa-miR-331-3p
- hsa-miR-124-3p
- hsa-miR-16-5p
- hsa-miR-7-5p
- hsa-miR-1229-3p
- hsa-miR-24-3p
- hsa-miR-155-5p
- hsa-miR-378a-5p
- hsa-miR-1226-3p
- hsa-let-7c-5p
- hsa-miR-455-3p
- hsa-miR-744-5p
- hsa-let-7b-5p
- hsa-miR-93-3p
- hsa-miR-324-3p
- hsa-miR-1268a
- hsa-miR-34a-5p
- hsa-let-7e-5p
- hsa-miR-33a-5p
- hsa-let-7d-5p
- hsa-miR-615-3p
- hsa-miR-100-5p
- hsa-miR-30a-5p
- hsa-miR-93-5p
- hsa-miR-1296-5p
- hsa-miR-320a-3p
- hsa-miR-421
- hsa-miR-454-3p
- hsa-miR-10a-5p
- hsa-let-7a-5p
- hsa-miR-92a-3p
- hsa-miR-26b-5p
- hsa-miR-92b-3p
- hsa-miR-15a-5p
- hsa-miR-484
- hsa-miR-1180-3p
- hsa-miR-935
- hsa-miR-149-5p
- hsa-miR-132-3p
- hsa-miR-122-5p
- hsa-miR-339-5p
- hsa-miR-423-5p
- hsa-miR-17-5p
- hsa-miR-215-5p
- hsa-miR-25-3p
- hsa-miR-1-3p
- hsa-miR-99a-3p
- hsa-miR-98-5p
- hsa-miR-10b-5p
- hsa-miR-652-3p
- hsa-miR-423-3p
- hsa-miR-324-5p
- hsa-miR-1301-3p
- hsa-miR-335-5p
- hsa-miR-196a-5p
- hsa-miR-193b-3p
- hsa-miR-10a-3p
- hsa-miR-328-3p
- hsa-miR-99a-5p
- hsa-miR-103a-3p
- hsa-miR-20a-5p
